# GOBP_CORTISOL_BIOSYNTHETIC_PROCESS

Organism: Mus musculus
Source: MSigDB 2026.2.Mm, GO biological process

cortisol biosynthetic process

Members (12):
- Bmp2 (bone morphogenetic protein 2)
- Bmp5 (bone morphogenetic protein 5)
- Cacna1h (calcium channel, voltage-dependent, T type, alpha 1H subunit)
- Cyp11b1 (cytochrome P450, family 11, subfamily b, polypeptide 1)
- Cyp17a1 (cytochrome P450, family 17, subfamily a, polypeptide 1)
- Cyp21a1 (cytochrome P450, family 21, subfamily a, polypeptide 1)
- Dgkq (diacylglycerol kinase, theta)
- Dkk3 (dickkopf WNT signaling pathway inhibitor 3)
- H6pd (hexose-6-phosphate dehydrogenase (glucose 1-dehydrogenase))
- Hsd3b1 (hydroxy-delta-5-steroid dehydrogenase, 3 beta- and steroid delta-isomerase 1)
- Rest (RE1-silencing transcription factor)
- Wnt4 (WNT family member 4)

Exact source: GO:0034651
